Set: PMC9851512-pone.0280649.s002.xlsx-TT MA 10 -10 AT 0 05 DOWN 679-GeneSymbol
Species: Homo sapiens
Database: Enrichr library Rummagene signatures
Study: PMC9851512
Set type: gene sets mined from supplementary tables of open-access papers
Resource: https://rummagene.com/

Labelled down (620):
CPNE8, MMP12, HK1, PARP12, TYMP, FUS, PTPN12, NOP56, USP24, WNK2, AUP1, CDH2, HSPA8, C2CD2, RTN4RL2, ADRM1, IL18R1, SERPINB2, CDH17, NUDT4, TLR4, TRPC6, IGFBP3, TXNRD1, TMEM87A,
HSPH1, PDLIM4, AGO2, SQSTM1, CREG1, HBEGF, PNO1, DNAH17, PDCD6IP, PDGFRA, ALAS1, ACTR2, LGALS3BP, VDR, ARL4C, H2BC13, CCDC88C, BPGM, RBM19, LRP8, GJC1, CCT8, DCTN1, TRPS1, AMD1,
ORAI1, HOXA7, SEMA7A, CCT4, OAF, UTP4, GPN2, PNP, FKBP1C, BCL2L1, EHD4, PANX2, NCALD, ERN1, KRTAP1-5, FTSJ3, DCTN5, ATP11A, GPD2, NR4A3, DDX56, UHRF2, KITLG, IRS2, ACTR3,
PSG6, DUSP4, NR4A2, HOXA10, THBD, CAPRIN1, IER2, CHSY1, NGEF, RRP12, TRAF1, LSG1, AFF1, PBX1, ODC1, PODXL, BMP2, MMP10, CAMKK1, PDE2A, CLUH, PCP4, PSG4, LRRC8C, ALK,
STX1A, PES1, SLC6A8, ZEB1, SCARB2, NIPAL3, SERBP1, KCNK10, CACNA1A, TRMT6, IER3, ETF1, PTP4A1, TBC1D9, TIPE3, DPP9, ADM, NTM, SRGAP1, CAPN2, CSPG4, DDX21, YWHAG, ZDHHC13, TAB2,
NOB1, EIF4G2, LRRC59, ATP2B1, DHX30, FGFR1, KDM2A, KDM6A, B2M, LRRFIP1, MORC2, CEACAM6, TGFB1, PLAU, CHST2, ARC, CYP4F2, H1-0, BICD2, BIRC2, LRIG1, FOSB, PRDX1, PSG8, MCFD2,
SPRY4, TRIM35, P4HA2, UBE2O, DUSP7, PPP1R3B, KIRREL1, FURIN, KIF3C, PTK2, NEFM, TWIST2, RBP4, SPRY2, ABL1, VARS1, PMAIP1, TNFRSF10D, KLF7, NOP2, PNMA1, AMBP, MFSD12, SLC4A7, NR1H2,
OASL, ACTB, C2CD4B, HSF2BP, CSMD2, UTP20, SOX4, RAN, HTRA3, SAFB, PDCD11, CBL, CA12, HMGA1, IQSEC1, ZBTB21, LY6E, C1QTNF1, EIF4E, ASAP2, SATB2, ETS2, FOSL1, PPP6R1, SLC2A3,
TENT4A, SLC39A14, CBX6, PTGIR, SMS, PLAUR, GRIN3A, WDR43, BLTP3B, CD70, NR1D1, ACTG1, ARSJ, MAP2K3, GPAT4, CD44, SLCO4A1, ST3GAL4, PTGER3, SPHK1, CRTAC1, MRPS6, GFPT2, SOD2, PDPN,
PROCR, ZNF503, TSPAN6, RTKN, PCDH9, PURA, IMPDH1, SLC5A3, STIP1, MFSD1, EIF3B, EZR, EAF1, UTP25, YES1, EVA1A, GPRC5A, CYLD, DHX9, CBLB, PCOLCE2, RASA3, ARF6, SOCS2, MMP9,
FBRS, AMPD2, TNFRSF10A, ANGPT2, KLHL21, KCNN4, ELOA, PDP1, LYPLA2, USP36, ISG20, GTPBP4, TCF7, CXCL2, AEN, ARL4A, LETM1, SLC25A22, TNIP1, ASB6, MMP3, VIM, CLIC1, DUSP6, CSRNP1,
NAV3, ACSL4, JARID2, HOXD10, TNFRSF1B, FKBP4, CDKN1A, HECTD1, PLAT, PPP1R3C, ALDH1A2, UPP1, SLC2A14, BYSL, KLF6, FRMD6, PITPNA, SLC20A1, ANPEP, GATAD2A, VCP, DNAJC11, WNT9A, PARD3, FMNL3,
FJX1, TRABD, DENND3, PRPF3, KLHL18, RRP1, TSC22D1, SMIM3, GBA1, LYAR, MAP4K4, ABCE1, ENTPD7, SMN1, CYP4F11, DCN, HS3ST3A1, ATP2A3, TMTC3, ITGA5, KRTAP1-3, BASP1, MTDH, MBNL1, PSMD11,
VEGFA, ANTXR2, PHACTR3, DKC1, DYNC1LI1, CSF1, NOL6, LIMS1, SRXN1, STRN4, PPP1R15A, SYNJ2, HYPK, TPM4, SIPA1L3, LPXN, EIF4A1, MMP1, PPM1G, NREP, SLC66A1, GSAP, SLC44A5, B3GNT2, CDC37,
QSOX2, ATOSB, HMOX1, ITPRIP, EDEM2, DLK1, HAS2, IL13RA2, RGS16, PUS7, CDC42SE1, SOCS3, MAGI1, G3BP1, MME, MAPRE2, BZW1, FRMD4A, HARS1, PCDH18, SLC9A7, CLMP, DDX39A, CCT5, NRG1,
CNPPD1, FGF18, GSPT1, CYP4F12, ETV1, CEP170, YWHAZ, PLEKHO1, SLCO2A1, TP53BP2, CTSH, SLC35E4, KRTAP1-4, CD68, PSME3, FHOD1, CTSK, ATP6V0B, HYCC1, FGF16, NUFIP2, IL17RC, HOXC10, PPIF, RGCC,
ISG15, CCT2, PSG3, ELOVL1, KCNJ15, MAST4, C2CD4A, NUCLEOLIN, RGS2, LIMD2, NEK7, TSHZ3, CLCF1, ATP6V1G1, TBX3, RGMB, ANXA5, AHRR, LIMK1, DBN1, GNL2, PSG7, CSTB, SLC20A2, DDX27,
ELK3, FTL, PSG9, PHLDA2, CYP1B1, MSN, MYO9B, KCNMA1, PSMA7, TGFBR3, EIF4G1, SRPX2, MLC1, TNFRSF10B, TPM3, METRNL, APC, ABHD5, SUPT5H, MIDN, BIRC6, LAS1L, UHRF1, TIMP3, ELAC2,
LMNA, IFNE, IFI30, KIAA1217, DHX15, NSUN2, HMGA2, CXCL1, FNDC3A, XYLT1, DDX3X, GKAP1, BAG3, PDE12, ALDH1A3, CEBPB, MYO10, ATP6V0D2, ERRFI1, CCND1, PRG4, RHOB, ABTB3, DISP1, DKK1,
UHMK1, CEACAM7, KDM1A, CD83, UBE3C, ZNF710, MCL1, HM13, NCLN, CACYBP, RRS1, TMEFF2, PARVB, NAMPT, ZNF618, FKBP1A, RCAN3, LMX1A, TBC1D24, M6PR, TOMM40, SMURF2, GRN, PSG1, NOLC1,
GNB1, PCDH7, HIPK2, RASA1, GBE1, DRAP1, HEATR1, DCAF1, ZNF281, SLC23A2, BCL9L, ADGRG6, VEGFC, ABCC6, NCDN, FXR2, GNA13, ADRA2A, RMDN3, EPG5, ARHGEF40, GHR, NUP50, HSP90AB1, DOT1L,
PEG10, MYO5A, RNF40, SNX8, MTCL1, KIF3B, SLC19A1, MMP14, AHCTF1, ANGPTL4, EMP3, TRIB1, CEACAM1, NAA15, ABCF1, IARS2, HGS, PAQR9, PXN, IFRD1, HNRNPU, UGDH, CBR1, SH2D5, PTGER2,
LRRC4, MMP2, MFSD2A, ST7, ATP13A3, EIF4H, TBL3, SLC16A1, ACKR4, SLC3A2, SPRED2, LRFN4, SLC22A4, LIFR, ACLY, NIBAN2, DHX32, CITED4, NOTCH2, PPP1R14C, METTL13, HSP90AB3P, CPM, RAB7A, SERPINE1,
PHLDA1, PFKFB3, CPT1A, TNFRSF10C, MDM2, DHX37, SMURF1, SLC16A3, AGPAT5, PPP1R18, PTGS2, MYBBP1A, TSR1, GDNF, GPAM, P4HA3, SMOX, HCFC1, RNF4, MAP2K1, TFRC, HAS1, PLA2G4A, CXCL3, GLDC,
MAP1B, CPXM1, KRTAP1-1, MTAP, PRNP, CEACAM5, RRP9, LMO4, A4GALT, ATP1B1, TFPI2, TCP1, VGF, LRRC15, RPS6KA1, RBM46, SLC5A6, PSD3, CCDC86, SMN2
